Therapeutic Target Database, clinical trial target

Drugs by highest clinical status
Clinical trial: isatin sulfonamide 34 (inhibitor)
Investigative: Z-LEHD-fmk (inhibitor); NVX-207 (modulator); Glionitrin A (modulator)

Function: Binding of caspase-9 to Apaf-1 leads to activation of the protease which then cleaves and activates caspase-3. Promotes DNA damage-induced apoptosis in a ABL1/c-Abl-dependent manner. Proteolytically cleaves poly(ADP-ribose) polymerase (PARP). Involved in the activation cascade of caspases responsible for apoptosis execution.
EC number: EC 3.4.22.62
Class: Peptidase
Synonyms: MCH6; ICE-like apoptotic protease 6; ICE-LAP6; CASP-9; Apoptotic protease-activating factor 3; Apoptotic protease activating factor 3; Apoptotic protease Mch-6; APAF-3
Gene: CASP9
Target: Caspase-9 (CASP9)
